# a498

Organism: Homo sapiens
Source: Harmonizome dataset GeneRIF Biological Term Annotations
Set type: biological term
Association: gene-biological term associations from literature-supported statements describing functions of genes
Measurement: association by literature curation

Genes (7):
- JUNB (JunB proto-oncogene, AP-1 transcription factor subunit)
- CD70 (CD70 molecule)
- VHL (von Hippel-Lindau tumor suppressor)
- IRAK4 (interleukin 1 receptor associated kinase 4)
- MIR205 (microRNA 205)
- GAK (cyclin G associated kinase)
- VIP (vasoactive intestinal peptide)
